# abnormal placental thrombosis

Organism: Mus musculus
Source: Mouse Genome Informatics, Mammalian Phenotype annotations of single-gene genotypes

any anomaly in the formation or presence of one or more thrombi within the blood vessel network of the placenta

Genes whose perturbation gives this phenotype (3):
- Procr (protein C receptor, endothelial): Procr<tm1Cte>/Procr<tm1Cte> PMID:12218060
- Serpinc1 (serine (or cysteine) peptidase inhibitor, clade C (antithrombin), member 1): Serpinc1<tm1Dwr>/Serpinc1<tm1Dwr> PMID:14592998
- Sult1e1 (sulfotransferase family 1E, member 1): Sult1e1<tm1Song>/Sult1e1<tm1Song> PMID:15685171

Identifier: MP:0020407
Parent terms: is a abnormal thrombosis
